Phenotype: Skin pit
Species: Homo sapiens
Database: Human Phenotype Ontology gene annotations
Description: A small, skin-lined tract that leads from the surface to deep within the tissues.
Identifier: HP:0100276
Parent terms: is a Localized skin lesion
Child terms with annotated genes: Palmar pits (9); Plantar pits (4); Digital pitting scar (4); Lip pit (13); Periauricular skin pits (73)

Genes with this phenotype in their diseases (1):
- LRP1 (LDL receptor related protein 1): Atrophoderma vermiculata (ORPHA:79100, very frequent)

Further genes annotated to more specific terms (89):
TRPM3, BRPF1, GATA5, RAB23, SIX5, JAG1, XYLT2, NKX2-6, MID1, GRHL3, WHCR, FRYL, ANK1, PLCB4, B3GLCT, TP63, SETD5, TFAP2A, PSENEN, STAG2, SMO, GJA5, ZNF462, GPC3, GNAI3,
EIF2AK3, NSD2, DICER1, SEPHS1, PPP2R3C, NKX2-5, SIX1, HNRNPK, GATA6, GSC, TBX1, FLT4, CPLX1, IRF6, AUTS2, KDM6A, ZFPM2, POLR1D, SYK, PPP1CB, NELFA, EYA1, RIPK4, MED16, CTBP1,
KMT2D, HYAL2, HK1, ATP2A2, FLNA, POGLUT1, CRELD1, MED12, POFUT1, OFD1, UBE2A, H4C9, NPHP3, GDF1, EDNRA, PIGG, WBP11, PTCH2, FGFRL1, SPECC1L, MSX1, KCNJ2, RERE, PAX1, NECTIN1,
EDN1, SALL1, KDR, CITED2, MITF, FBXO11, SUFU, PTCH1, KAT6A, LETM1, CIB1, FGFR2, GATA4, KRT5
